transferase activity
Mus musculus, Gene Ontology annotations

Catalysis of the transfer of a group, e.g. a methyl group, glycosyl group, acyl group, phosphorus-containing, or other groups, from one compound (generally regarded as the donor) to another compound (generally regarded as the acceptor). Transferase is the systematic name for any enzyme of EC class 2.

Identifier: GO:0016740
Parent terms: is a catalytic activity
Child terms with annotated genes: transferase activity, transferring one-carbon groups (199); transketolase or transaldolase activity (5); acyltransferase activity (734); glycosyltransferase activity (267); transferase activity, transferring alkyl or aryl (other than methyl) groups (65); transferase activity, transferring nitrogenous groups (31); transferase activity, transferring phosphorus-containing groups (862); transferase activity, transferring sulphur-containing groups (81); selenotransferase activity (1); molybdopterin molybdotransferase activity (1); microtubule plus end polymerase activity (1); cholesterol-protein transferase activity (3); tRNA 5-taurinomethyluridine synthase activity (2)
Aspect: molecular function
Further genes annotated only to more specific terms: 2186
Evidence codes: IEA electronic annotation; ISO sequence orthology; TAS traceable author statement

Genes annotated directly (3):
- Tsr3 (TSR3 20S rRNA accumulation): enables, IEA; ISO
- Csk (c-src tyrosine kinase): enables, TAS PMID:12612075; IEA
- Taok3 (TAO kinase 3): enables, IEA; ISO

Genes annotated directly: enables, ISO (5):
Birc3, Pigg, Sult2a6, Lct, Birc2

Genes annotated directly: enables, IEA (33):
- 1810024B03Rik (RIKEN cDNA 1810024B03 gene)
- Acvr1c (activin A receptor, type IC)
- Alas1 (aminolevulinic acid synthase 1)
- Alas2 (aminolevulinic acid synthase 2, erythroid)
- Cdk5rap1 (CDK5 regulatory subunit associated protein 1)
- Cdkal1 (CDK5 regulatory subunit associated protein 1-like 1)
- Cerkl (ceramide kinase-like)
- Dgkk (diacylglycerol kinase kappa)
- Fasn (fatty acid synthase)
- Ftcd (formiminotransferase cyclodeaminase)
- Gcat (glycine C-acetyltransferase (2-amino-3-ketobutyrate-coenzyme A ligase))
- Gm5157 (predicted gene 5157)
- Gm5890 (predicted gene 5890)
- Gm6176 (predicted gene 6176)
- Gm6882 (predicted gene 6882)
- Gm7356 (predicted gene 7356)
- Gm7358 (predicted gene 7358)
- Gmppa (GDP-mannose pyrophosphorylase A)
- Gmppb (GDP-mannose pyrophosphorylase B)
- Itk (IL2 inducible T cell kinase)
- Mapk8 (mitogen-activated protein kinase 8)
- Mcat (malonyl CoA:ACP acyltransferase (mitochondrial))
- Nat8f4 (N-acetyltransferase 8 (GCN5-related) family member 4)
- Pign (phosphatidylinositol glycan anchor biosynthesis, class N)
- Pik3c2b (phosphatidylinositol-4-phosphate 3-kinase catalytic subunit type 2 beta)
- Ptar1 (protein prenyltransferase alpha subunit repeat containing 1)
- Sepsecs (Sep (O-phosphoserine) tRNA:Sec (selenocysteine) tRNA synthase)
- Smok3c (sperm motility kinase 3C)
- Sptlc2 (serine palmitoyltransferase, long chain base subunit 2)
- Sptlc3 (serine palmitoyltransferase, long chain base subunit 3)
- Trim28 (tripartite motif-containing 28)
- Trmu (tRNA 5-methylaminomethyl-2-thiouridylate methyltransferase)
- Trpt1 (tRNA phosphotransferase 1)
